Organism: Homo sapiens
Source: KEA3, The Kinase Library library
Content: substrates predicted from peptide-array kinase motifs

Predicted substrates (787):
AAK1, ABI1, ABLIM1, ABLIM3, ACTL8, ADCYAP1R1, ADGRG1, ADGRL1, ADRB1, AFAP1L1, AGAP2, AGAP3, AKAP12, AKAP17A, AKAP9, ALDH7A1, ALKBH5, ALPK3, ALYREF, AMPH, ANKRD2, ANKRD33B, ANKRD34A, ANKS1A, APAF1,
APTX, AQP2, AQP8, ARAP1, AREL1, ARHGAP11A, ARHGAP21, ARHGAP23, ARHGAP35, ARHGAP39, ARHGAP45, ARHGAP6, ARHGAP9, ARHGEF11, ARHGEF12, ARHGEF17, ARHGEF18, ARHGEF26, ARHGEF28, ARHGEF5, ARID4A, ARPP19, ARVCF, ASH1L, ATAD2,
ATF1, ATF7, ATF7-NPFF, ATF7IP, ATG16L2, ATL2, ATOSB, ATP10D, ATP1A1, ATP2B1, ATR, ATRX, ATXN1, ATXN7L2, AUTS2, BAHD1, BCL9L, BCR, BECN1, BEGAIN, BLNK, BLTP1, BMAL1, BMI1, BMP2K,
BOD1L1, BRAF, BRCA1, BRCA2, BRD1, BRD2, BRPF1, BRWD3, BSN, BTK, BUD13, CABLES1, CACNA1C, CAMK2A, CAMKK1, CAMSAP1, CAPN1, CARD11, CASKIN2, CASP9, CBARP, CBX4, CCDC120, CCDC80, CCDC86,
CCDC88A, CCDC88B, CCNF, CCNT1, CCPG1, CD163L1, CD74, CDC25A, CDC25B, CDC42BPA, CDCA2, CDK11B, CDK12, CDK13, CDK16, CDK17, CDK18, CDK9, CDKN1A, CDR2L, CECR2, CENPA, CENPC, CEP128, CEP170,
CEP170B, CFTR, CGNL1, CHD1, CHD4, CHERP, CHKB, CIC, CLASP1, CLDN23, CLK1, CLK2, CLK3, CLK4, CNOT12, CNOT3, COIL, COMMD3-BMI1, CORO7, CRACD, CRACR2B, CREB1, CREBZF, CROCC, CRTC1,
CRYBG1, CRYBG3, CSF2RB, CTDP1, CTDSPL2, CTNND1, CTR9, CUX1, CX3CR1, CXCL16, DAAM2, DAPK3, DCAF10, DDA1, DDRGK1, DDX20, DDX3X, DENND4A, DEPDC5, DGKZ, DISP2, DLC1, DLG5, DMAP1, DMXL1,
DMXL2, DNAJB14, DOCK7, DONSON, DOT1L, DR1, DRD4, DSP, DST, DTL, DUOX1, DUSP7, DUSP9, DVL3, EDC3, EEPD1, EFS, EHBP1L1, EI24, EIF4B, ELF3, ELFN1, EMSY, EOMES, EP300,
EP400, EPB41L4A, EPC1, EPRS1, EPS8L1, EPS8L2, ERBB2, ERMP1, ESR1, ESR2, ETHE1, EVL, EXOC3L2, FAM117B, FAM13A, FANCA, FARP2, FBXO41, FBXW7, FHIP1B, FHOD1, FHOD3, FKBP15, FLII, FLNA,
FOXO4, FRMD4B, FRMD8, FRMPD3, FRS2, GABRB3, GALNT5, GARRE1, GAS2L1, GAS7, GATA2, GATA3, GEMIN2, GIT2, GMDS, GMIP, GOLGA3, GOLGA8H, GOLGA8J, GOLGA8K, GOLGA8M, GOLGA8T, GON4L, GP1BA, GPATCH2,
GPATCH8, GPBP1, GPBP1L1, GPR15, GPR161, GPR174, GPRIN1, GPRIN3, GRIN1, GRK7, GRM5, GRN, GSDME, GSK3A, GTF2F1, GTF2I, GTF3C1, GYS1, H2BC3, HBP1, HCN4, HDAC7, HDGFL2, HEATR3, HERC1,
HERC2, HEXD, HEXIM1, HIRA, HIVEP1, HLCS, HMGXB4, HNRNPL, HPS5, HSD17B11, HSH2D, HSPB6, HUWE1, IER2, IGF2R, IL1A, ILDR1, ILF3, IMMT, INCENP, INF2, ING5, INTS1, INTS3, IQGAP2,
IRAG1, IRAG2, IRF2BP1, IRF2BP2, IRF2BPL, IRS1, IRS2, ITGB1BP1, ITPKB, IWS1, JADE2, JAKMIP3, JCAD, KANK1, KANK2, KATNIP, KCNH2, KCNJ16, KCNK2, KCNK3, KCNK9, KCNMB4, KCNN2, KDM3B, KIF23,
KIF27, KIF2A, KLC2, KMT2A, KMT2B, KMT2D, KNL1, KSR2, LAG3, LARP1, LARP1B, LARP4B, LARP7, LATS2, LBH, LDB1, LEMD2, LHX3, LIMCH1, LIN9, LIPE, LLGL2, LMO7, LRCH3, LRFN4,
LRPAP1, LRRC41, LRRFIP1, LRRFIP2, LTF, LURAP1, LYAR, LYL1, LYST, MACF1, MAGEA1, MAGI3, MAP2, MAP3K11, MAP3K2, MAP3K3, MAP3K5, MAP4K1, MAP7D1, MAPKAP1, MAPT, MAST1, MATR3, MCOLN2, MCRIP2,
MDH1, MED14, MEPCE, METTL13, MEX3C, MGA, MICAL3, MICALL1, MIDEAS, MKI67, MLLT3, MLLT6, MLPH, MLXIPL, MORC3, MPIG6B, MSN, MTCL1, MTMR10, MTUS1, MVD, MYD88, MYH15, MYO1F, MYO3A,
MYO5A, MYO5B, MYO9B, NADK, NCAPH, NCF1, NCK1, NCOA6, NCOR1, NCOR2, NDE1, NELFA, NEO1, NET1, NFATC2, NFATC4, NGEF, NHSL3, NIBAN1, NIFK, NKD2, NLGN2, NOP2, NOP56, NOS3,
NOTCH2, NR4A1, NR4A2, NR4A3, NSD1, NSD2, NT5C, NUFIP2, OBSCN, ORAI1, OSBPL10, OSBPL11, OSBPL5, P3H3, P4HA1, PABIR1, PABIR2, PAK3, PANK2, PAPOLG, PARD3, PARP8, PBRM1, PCF11, PCIF1,
PCLO, PCNX1, PDCD11, PDCD4, PDE3A, PDE3B, PDGFRB, PDLIM4, PDLIM5, PELI1, PFKFB2, PFKFB3, PFKP, PHACTR2, PHACTR4, PHC3, PHETA1, PHF14, PHF2, PHF20, PHF3, PHF8, PHKB, PHLDB1, PHLDB2,
PHLPP2, PHRF1, PI4KA, PIANP, PIGB, PIGX, PIK3R5, PIN1, PIP5K1B, PIP5K1C, PITPNC1, PKD2, PLCB3, PLCL1, PLCL2, PLEKHA5, PLEKHA6, PLEKHG2, PLEKHG3, PLIN5, PLK1, PLPP2, PLPP7, PLXDC2, PLXNB1,
PML, POLR1E, POLR3C, POLR3D, POM121, POM121C, POU5F1, PPDPF, PPFIBP1, PPHLN1, PPIP5K2, PPP1R10, PPP1R12A, PPP1R12C, PPP1R13L, PPP1R16B, PPP1R18, PPP1R1A, PPP1R1B, PPP1R1C, PPP1R3G, PPP1R8, PPP2R5C, PPP6R3, PRAM1,
PRDM1, PRDM2, PREX1, PRICKLE3, PRKAR2B, PRKCA, PRKD1, PRKD2, PRKD3, PRKDC, PRM2, PROB1, PROM2, PRPF38B, PRR14L, PRR36, PRR5, PRRC2C, PRRG4, PRRT3, PSRC1, PTGFRN, PTPDC1, PTPN12, PYGB,
PYGL, PYGM, PYGO2, R3HDM1, RAB11FIP5, RABEP1, RAP1B, RAP1GAP2, RAPGEF2, RAPGEF6, RARA, RARG, RASAL2, RASAL3, RASD2, RASGRF1, RASGRF2, RASGRP2, RASSF1, RASSF4, RBM15, RBM15B, RBM20, RBM34, RBM5,
RBM8A, RCSD1, RECQL4, REM2, REPS1, RET, REXO1, RFX5, RFX7, RGS18, RHBDF2, RIF1, RIN2, RIPK1, RIPOR2, RIPOR3, RND3, RNF157, RNF169, RNF19A, RNF208, RNF217, ROCK2, RPL34, RPS6,
RPTOR, RSBN1, RSF1, RTKN, RTN4, RUBCN, RWDD2B, RYR2, SACK1E, SACK1G, SALL3, SAMD9, SAMSN1, SAP30, SAP30L, SART1, SASH1, SASH3, SAXO6, SBSPON, SCAF1, SCAP, SCARF1, SCLT1, SCN7A,
SECISBP2L, SELENON, SENP2, SENP7, SEPTIN1, SETD1A, SETD2, SETD5, SF1, SGO2, SGTA, SH2D3A, SH3KBP1, SIK2, SIPA1L1, SKI, SKP2, SLBP, SLC12A3, SLC18B1, SLC20A1, SLC39A7, SLC43A2, SLC4A2, SLC6A15,
SLC8B1, SLC9A1, SLF2, SLX9, SMARCAD1, SMARCC1, SMARCC2, SMCHD1, SNURF, SON, SORBS2, SOWAHA, SOX9, SP100, SPATS2, SPECC1L, SPEG, SPN, SRCAP, SRRM1, SRRM2, SRSF10, SRSF12, SRSF2, SRSF3,
STAR, STK11, STK11IP, STRADA, STX5, SUCO, SUN2, SUPT16H, SYMPK, SYNE4, SYTL1, TAF15, TAL1, TASOR, TATDN2, TBC1D30, TBC1D4, TBC1D9B, TBX21, TCF12, TCF20, TCOF1, TERT, TEX2, TFB1M,
TGFB1I1, TH, THEMIS2, THOC2, THOC5, THSD1, TJP2, TJP3, TKFC, TMEM131, TMEM237, TNNI3, TNRC18, TNS3, TOMM34, TOP2A, TOP2B, TOPBP1, TOPORS, TOR4A, TP53RK, TPGS1, TPH2, TRA2A, TRA2B,
TRIM17, TRIM24, TRIM3, TRIM36, TRPM7, TRPS1, TRPV1, TSC2, TSPYL2, TTC39A, TTC39B, TTN, TULP4, TUSC2, TWIST1, UBA1, UBE2O, UBR5, UCK2, UCKL1, UFL1, URI1, USP13, USP34, USP35,
USP40, USP6NL, UVSSA, VANGL1, VASP, VTN, WDHD1, WDR62, WDR81, WNK1, WNK4, WRNIP1, WWC3, XIRP1, XPC, YJU2B, ZBTB11, ZC3H11A, ZC3H11B, ZC3H12A, ZC3H13, ZC3H18, ZC3HAV1, ZFC3H1, ZFP36L1,
ZFP91, ZMYM4, ZNF219, ZNF318, ZNF337, ZNF397, ZNF507, ZNF512B, ZNF518A, ZNF609, ZNF687, ZZZ3

Kinase: P90RSK (ribosomal protein S6 kinase A1)
